detection of stimulus
Mus musculus, miEAA, miRPathDB GO Biological process mature

microRNAs (8):
mmu-miR-1191b-3p, mmu-miR-1224-5p, mmu-miR-130a-3p, mmu-miR-130b-3p, mmu-miR-301a-3p, mmu-miR-3079-5p, mmu-miR-34b-3p, mmu-miR-7650-3p
